microRNA set: integral component of cytoplasmic side of endoplasmic reticulum membrane
Species: Homo sapiens
Database: miEAA, miRPathDB GO Cellular component mature

microRNAs (1):
hsa-miR-5007-3p
